Organism: Rattus norvegicus
Source: Rat Genome Database disease ontology annotations
Evidence codes: ISO sequence orthology

Genes annotated directly (10):
- Kcnq2 (potassium voltage-gated channel subfamily Q member 2): ISO from ClinVar PMID:18625963
- Prickle1 (prickle planar cell polarity protein 1): ISO from ClinVar PMID:21901791
- Kcnq3 (potassium voltage-gated channel subfamily Q member 3): ISO from ClinVar PMID:25741868
- Gabrg2 (gamma-aminobutyric acid type A receptor subunit gamma 2): ISO from ClinVar PMID:17576681
- Reln (reelin): ISO from ClinVar PMID:14515139
- Scn1a (sodium voltage-gated channel alpha subunit 1): ISO from ClinVar PMID:11254445
- Grin2a (glutamate ionotropic receptor NMDA type subunit 2A): ISO from CTD PMID:23933819; ISO from ClinVar PMID:28492532
- Pcdh19 (protocadherin 19): ISO from ClinVar PMID:19214208
- Sptan1 (spectrin, alpha, non-erythrocytic 1): ISO from ClinVar PMID:25224718
- Cntnap2 (contactin associated protein 2): ISO from ClinVar PMID:25741868

Further genes annotated to more specific terms (2):
- Tbc1d24 (TBC1 domain family, member 24)
- Srpx2 (sushi-repeat-containing protein, X-linked 2)

Disease: benign epilepsy with centrotemporal spikes
A childhood electroclinical syndrome characterized by partial seizures involving the rolandic area of the brain and electroencephalographic centrotemporal sharp waves.
Identifier: DOID:3329
Synonyms: BCECTS; BECTS; benign childhood epilepsy with centrotemporal spike; Benign Childhood Epilepsy With Centro Temporal Spikes; Benign Epilepsy Of Childhood With Centrotemporal Spikes; Benign Rolandic Epilepsy
Parent terms: is a childhood electroclinical syndrome; is a focal epilepsy
Child terms with annotated genes: Rolandic epilepsy-paroxysmal exercise-induced dystonia-writer's cramp syndrome (1); Rolandic Epilepsy, Mental Retardation, and Speech Dyspraxia, Autosomal Dominant (1); ROLANDIC EPILEPSY, INTELLECTUAL DISABILITY, AND SPEECH DYSPRAXIA, X-LINKED (1)
